regulation of cholangiocyte proliferation
Homo sapiens, Gene Ontology annotations

Any process that modulates the frequency, rate or extent of cholangiocyte proliferation.

Identifier: GO:1904054
Synonyms: regulation of hepatoblast proliferation
Parent terms: is a regulation of epithelial cell proliferation
Regulates: regulates cholangiocyte proliferation
Child terms with annotated genes: positive regulation of cholangiocyte proliferation (1)
Aspect: biological process
Evidence codes: IMP mutant phenotype

Genes annotated directly (1):
- PKHD1 (PKHD1 ciliary IPT domain containing fibrocystin/polyductin): involved in, IMP PMID:30898581

Further genes annotated to more specific terms (1):
GPBAR1
